Organism: Homo sapiens
Source: Harmonizome dataset DepMap CRISPR Gene Dependency
Set type: cell line
Association: gene-cell line associations by sensitivity of cell line to gene knockdown
Measurement: relative cell proliferation

Genes (279):
DLGAP3, TPM3, ISX, PRR27, TRIM69, PM20D1, SLCO4C1, CCDC102A, OR10T2, NANP, MTX2, LIMCH1, TRIM72, BCKDHA, OR4K13, VAMP2, CCL7, CFAP52, WRN, PRKACA, PIAS3, PPP1R13L, OR5AU1, PSD4, HRH3,
EMB, COL11A1, GML, RNF180, TROAP, SLC38A6, ZNF573, SH2B1, IL27, MYL11, LYLDT1, RAET1L, NEUROG3, TRABD2B, CARD8, TMT1B, NLRP1, OR5K4, H2BC14, CYP2F1, NTF4, GABRA4, COCH, PRKAA2, IL31RA,
CNGA1, HAX1, DUSP4, ATOH8, GRB10, MUC15, BRINP3, FOLH1, TTC5, GPR171, GNAT3, TOMM20L, SLC17A6, CXCR4, PF4, FLOT2, NTMT2, PSME1, LMTK3, SMAD4, ATOX1, STK38, SQOR, POU1F1, EEF1E1,
CTNNB1, BEND4, ALDOB, NIPAL1, SLC35D2, CLPB, FTMT, OR4S1, ASCC1, CFAP276, GPR148, FAM216B, CRYBA1, KRTAP12-4, DCUN1D3, COQ10B, CFAP300, THAP6, SLC1A5, KCNH5, EID1, ZNF488, MVB12A, CCL2, ZNF428,
STX1A, TP53I13, DGUOK, PDE1C, DMGDH, FDCSP, FCRLB, RFXAP, NUDT15, SYT2, ALDOC, PLPP1, FBXO4, PROS1, TMEM163, CXCL17, SHC1, MFAP4, SLC7A8, SLAMF1, BGLAP, PACRGL, SLAMF9, HSPB3, OR7D2,
DDX43, OR8I2, RALBP1, MARCKSL1, RGSL1, CCT8L2, RNF212B, COA1, UPF3B, TMEM42, PCDHGC4, CASTOR1, ARGFX, CEP97, OR51B5, ZMYM5, OPRPN, SLC10A4, SPICE1, MAPK1IP1L, S100A12, ENSA, IER3IP1, GLDC, MPZL1,
BHLHE22, RUNDC1, RET, PIGU, IGSF3, TDRKH, MDH2, OVGP1, THEM4, LMOD1, VKORC1, H2AC21, SELP, UCK2, AMACR, CNTN1, NECTIN4, RFC1, ILDR2, ZP3, POLR2M, OR6C3, SLC7A1, VTN, DRGX,
GDNF, RHBDL3, PLAC9, GBE1, AMHR2, GNA14, GKAP1, L3MBTL1, PRSS35, MAP3K12, EML2, PTPN5, MAP7D2, UPK3A, SLC35G3, SEPTIN14, MYLIP, FAM78B, LNP1, ATP7A, DYNLT5, RETNLB, TMEM97, PCBD2, EFCAB5,
EFHC2, PCIF1, EFHC1, DNAJC19, DBT, NDUFV2, CAB39, SPRED2, SKAP1, TRMT1, SPACA3, TACR1, IL12RB1, RNASEH1, FGF5, RBM18, CYP4X1, PRKCB, SLC20A1, ZNF625, PAX6, H2BC26, CACNA2D3, XAGE2, XPO6,
RNF39, DKKL1, RORC, VXN, GLUL, GTF2I, SLC17A2, BRCA2, BHLHA15, CST9L, SREBF1, CCDC74A, CCT6B, INHBB, IL36R, PIP4K2A, CS, SLFN5, GSG1L, RNF41, CXorf58, MIMS1, DLL4, PSME2, ATOH7,
IGFBP7, LARGE2, DBX2, OR5AN1, B4GALT6, SKI, GSTM3, MSH3, TBC1D17, BMPR2, GAS7, PBLD, TSGA10, LCE6A, RDH5, NODAL, EN1, CABP4, GOSR1, TEK, RNASE4, FSIP1, DEPTOR, PM20D2, POU3F3,
ERICH4, KLRD1, FST, C1orf56

Gene set: KM12
cell line derived from Colorectal Carcinoma Tumour (Cell Model Passports, SIDM00150)
Link: https://depmap.org/portal/cell_line/ACH-000969
